Gene list: lymphoma, b-cell; lymphoma, non-hodgkin; lymphoma, t-cell
Species: Homo sapiens
Database: Harmonizome dataset GAD Gene-Disease Associations
Description: disease cluster belonging to disease group cancer (Genetic Association Database)
Set type: disease
Association: gene-disease associations curated from genetic association studies
Measurement: genetic association by data aggregation from genome-wide association and other genetic association studies

Genes (10):
- ALDH1L1 (aldehyde dehydrogenase 1 family member L1)
- CBS (cystathionine beta-synthase)
- FPGS (folylpolyglutamate synthase)
- MTHFR (methylenetetrahydrofolate reductase)
- MTHFS (methenyltetrahydrofolate synthetase)
- MTR (5-methyltetrahydrofolate-homocysteine methyltransferase)
- SHMT1 (serine hydroxymethyltransferase 1)
- SLC19A1 (solute carrier family 19 member 1)
- TCN1 (transcobalamin 1)
- TYMS (thymidylate synthetase)
